positive regulation of chromatin binding
Homo sapiens, Harmonizome dataset GO Biological Process Annotations 2023

Any process that increases the frequency, rate or extent of chromatin binding. Chromatin binding is the selective interaction with chromatin, the network of fibers of DNA, protein, and sometimes RNA, that make up the chromosomes of the eukaryotic nucleus during interphase. (Gene Ontology, GO_0035563)

Link: http://amigo.geneontology.org/amigo/term/GO_0035563
Set type: biological process
Association: gene-biological process associations from curated gene annotations
Measurement: association by literature curation

Genes (9):
CDT1, DDX11, DTX3L, GMNN, HMBOX1, KDM4D, MED9, PARP9, ZNF618
